Relations of Homo sapiens PURG in MSigDB transcription factor motif sets, through Pathway Commons

PURG has its expression controlled by CEBPA; FOXA1; HAND1; HSF1; MAZ; PAX4; POU3F1; REL; RELA; RREB1; RUNX1; RUNX2; ZEB1.